# ZNF835 (zinc finger protein 835)

Organism: Homo sapiens
Source: ChEA3 tissue library, circulatory
Content: genes co-expressed with the factor in samples of this tissue

Co-expressed genes (300):
MOGAT3 GCNT3 SLC36A2 MYO15A ADGRD2 CTD-2521M24.4 PLA2G4D CYP1A2 GSDMA CNR2 ZBTB8B TRIM72 RP11-111M22.2 MARVELD3 ETFBKMT BCL2L14 KCNJ14 TRAPPC2 EML6 RP5-1198O20.5 AC010287.1 TMEM266 MACC1 IZUMO1 CA5A
ZNF385C GIPR MEFV CDC20B RHBG CNDP1 CHST5 ZNF121 FAM186A RNF157 BACH2 ANKS4B ABHD1 AICDA RP4-701O16.5 ZNF268 AP003068.18 SRARP CDKL1 UQCRHL RP11-58E21.1 LYPD5 CHDH LILRA2 KLK11
VWA5B1 BCL11A AC000367.1 DDX25 C10orf67 POU2F3 RSKR BSND RP11-231P20.2 PCDHA9 RP11-34P1.1 KCNG4 ALG14 KLRK1 LRRC19 EIF4E C1orf167 CCNB3P1 RP5-994D16.11 CTSW CYP3A5 CA6 PHACTR1 RPSAP36 SPATA17
RP11-15G8.1 RP11-503N18.5 CADM1 GPR35 VDAC1P8 ANKS1B CDH7 CCR4 RP11-484L7.1 HYKK PCDHB1 GSTO2 TMC4 ACVR2B RP11-382D8.5 RIC3 IGHVII-20-3 ZNF333 FBXO48 ZNF396 NR6A1 EFCAB11 RASGRP4 PXYLP1 ZNF284
CCDC158 PLD5 FAM76A RP11-617J18.1 CEP43 ST8SIA1 RP11-358L22.2 TMEM68 B3GAT2 CFAP107 LRRC74B MEIOC STAC2 TLR10 IBA57 GPM6A PGBD4 SLC24A2 SLC25A45 RPL21P135 NCMAP CTC-479C5.12 AC016712.1 CACNA1A NUGGC
STPG1 MDS2 AC002429.5 LGI1 GPR157 AC007040.11 CFAP251 RP11-570L14.1 ADD2 PGBD5 TFAP4 NEK5 RP11-339B9.1 TTC22 KB-1980E6.2 LINC03042 MTHFD2P1 TAT GEMIN6 ZNF713 SLITRK5 ANKRD45 PTGES3L ZNF286B BCORP1
UPB1 AC110926.4 SCYL3 CNNM2 CYP3A43 C12orf60 CDHR4 RP11-286N22.8 AZU1 PAQR8 AL354828.1 ABHD18 CA14 TSLIG3C IAPP LIN52 KCNH6 NPFFR1 GABRG3 C2orf68 C16orf54 FUT9 TMEM105 MOBP CAPN12
THRB PLA2G2D KLHL35 MIXL1 RIC8B SEPTIN14 EIF3EP2 CTC-543D15.1 SLC7A9 BTN3A2 RP11-10O17.1 LLNLF-187D8.1 ZNF665 FFAR2 CPB1 CRPPA SYT14 TDRD12 GPM6B PPM1K MS4A10 ZNF99 SCIN UNGP1 PDZD7
ZNG1E RIMS2 VENTX ONECUT3 ZNF280B RP11-687F6.4 PHACTR3 RP11-791G16.2 PAN3 PRRG3 RASSF6 FRRS1L CFAP68 AC005176.2 DENND2C RPS6KA6 FUT2BP PER2 SLC15A1 MTCO1P25 XPNPEP3 PTAFR ZNF969P NAALADL2 TTYH1
LUZP2 DCD ZNF738 GPR37L1 SLC5A5 GBP1P1 CHST12 LILRA5 ZBTB8A SEC14L6 NOS2P3 ZNF662 SLC3A1 NANOG RP11-209M4.1 BCL2L15 ARHGEF26 CMB9-22P13.1 EIF5AP2 AC019109.1 RP13-93L13.2 OLA1P2 EFNA5 WDR97 RP11-586D19.1
HMGN1P14 ELAVL3 TMEM144 DLX6 CCDC170 SLC35F1 CTB-159G17.3 MLLT3 PEAK3 PPIL6 ZNF114 BCDIN3D IQCN WDR93 RRN3P3 RP11-451G4.2 CEACAM22P TTPA STK31 TCTN2 SDK2 CEPT1 RAB12 MSR1 RP11-643G16.4
PATJ HNF4A RP11-480I12.9 RIPPLY3 KCNT1 ITPRIPL1 NPAS3 AC136289.1 DUSP19 OR51E2 GPLD1 CRIPT TOGARAM2 CELF5 MINAR2 AP1M1 SENP7 MARCHF6 RP11-762H8.2 CCT6B PNPLA1 LCMT2 SULT1A1 TMEM191C FAM124A
